Organism: Homo sapiens
Source: Harmonizome dataset DepMap CRISPR Gene Dependency
Set type: cell line
Association: gene-cell line associations by sensitivity of cell line to gene knockdown
Measurement: relative cell proliferation

Genes (605):
NBEAL2, EMILIN3, MTMR7, ITM2A, WNT16, AXIN2, COL16A1, FGF1, KLF15, SLC13A5, SYTL5, PLEKHA8, CYP26A1, LRRC75A, ASZ1, SCOC, ITGA7, SLC6A13, DNAH2, COMMD1, EPPIN, DOCK9, CST9L, FGD4, TUSC3,
CACNB2, CABYR, PLEKHA4, PLEKHO1, ZNRF2, PRRG4, PCDHA4, ZNF740, ADCY4, SLC38A1, IP6K2, MMRN2, C9orf152, CFAP96, GLUD1, UBA7, NPC1L1, KLHDC8B, TAOK1, USP4, OR2AT4, AP1S3, PDGFB, PDZD9, GZMB,
ARFIP1, ATP7A, MARCHF3, KNG1, PARP2, KIF21B, LIPM, NDRG1, FRMD4A, TCEAL4, CNP, ADAMTSL3, HOXA11, ERBIN, BCKDHA, MLN, BMP5, CUBN, OR10P1, RAB3A, BEAN1, IMPACT, ZNF688, GNG2, MKRN2OS,
ADCY10, ATP2B4, NAT16, HYAL2, ZNF428, HTR5A, F2R, METTL27, RHOBTB2, ANKHD1, LTBP3, SEC24A, CIB2, MAN1C1, ZC2HC1B, FOXS1, ZNF701, ST7, TMC4, TAMALIN, CES4A, MAZ, PRELID2, DTX2, MIMS2,
MAG, GSG1, PROCR, OR4B1, MAP3K6, KANK2, TMEM17, ATG13, PITPNM1, OSGIN1, CCDC160, MKNK1, DCAF4, RNF212, TMEM260, AP5B1, CCDC87, PSMB11, RASL10B, PTF1A, EML4, RRP8, MARCHF2, NUPR1, EEF2K,
SETD9, UPK2, WDR88, LPIN3, HOXC6, RNFT2, ZG16, PDCD2L, GGCX, AKAP6, FSCN1, ZNF711, ELMOD3, ZNF317, DOCK3, ZNF599, NECAP1, ALKBH6, RAB11FIP3, AEBP1, AP1G1, RNF10, OR5A2, EIF4EBP3, HROB,
DHRS1, CRB1, MDH2, LRRC3C, FMNL3, MRAP2, ANKRD66, COL9A3, MTRES1, KHDC3L, RAB43, TCF7L2, CCDC110, FGG, ADORA2B, SPZ1, IFI30, CPT1A, H3C7, TSSK4, IFI44L, SEC22C, SNX5, FEV, SGCE,
MATN3, H6PD, BHMT, TTPAL, BCAN, AGO1, UGGT2, ANKRD34B, LGI1, OR4D1, SPINT2, CA9, SACK1A, DUSP13B, ZNF414, TES, LUZP1, OSBP2, ZNF528, OLFML2B, CYP4F22, GABRG1, TEKT2, SDSL, CPNE3,
POU5F1, MRC1, CIMAP2, RRAD, RALGAPB, AP2B1, MTMR3, TAGAP, UBQLN2, PPP3CA, DXO, FZD9, TAS2R50, TMEM61, RAPGEFL1, FAXC, TCEANC2, SLC43A3, MAGEB6, HOXC9, SLC48A1, TFF3, PDZD11, MAN2B1, COL8A2,
TMC5, ONECUT3, THBD, DUS4L, WNT6, OR1G1, SEMA4F, MPV17L, GAB1, LRFN4, ARMH1, ALOXE3, NTAN1, DNAJC10, ADAMTS13, CACNA1G, B3GLCT, MEA1, M1AP, LRRN3, ASTN1, C6orf58, RASGRP1, IRF1, STIP1,
KRCC1, TNS2, DEPDC1B, CCDC85B, SRGAP3, PRKCSH, LZTFL1, YWHAG, TMPRSS3, CBX5, NIPAL2, KIF6, BICRAL, SH3D19, ECH1, DYNLT4, SYNPR, TAS1R1, ACOT12, CEP152, TAFA2, JAK3, RBM23, OSGIN2, GAS2L2,
ALDH1B1, TBC1D10C, CORO6, TAS2R16, OLFM3, UNC45B, COL6A6, NWD1, CXorf58, HLA-F, LUC7L2, CDKL3, CIMIP1, KLHL40, OSBPL9, DOLPP1, OR5AS1, CUL9, PTGFR, SEPTIN3, PRR19, ZC2HC1A, RTL6, OR4K13, BEST2,
CCL1, SACK1E, FHL1, AP1M2, CDR2, TM6SF1, LAMA3, SMPDL3B, GSTO2, SYT11, HOXD11, SLC19A3, APBA2, SLC9A5, ANKRD13D, VWA2, APOBEC3B, PFKFB1, SELENOW, TPP2, WIPF3, DMRTC2, ZFYVE16, RABL2A, PAQR8,
H1-8, NDRG4, BHLHA15, COL9A2, HNF1B, UTS2B, RAB4B, CTHRC1, ADAMTS6, HTRA3, NPAS4, VMO1, ATL1, CLEC18A, TMEM205, RAPGEF4, PYGM, STING1, MAP1B, TERF2IP, FRAT1, PARP10, ZACN, LRRC1, AIMP1,
ATOX1, ASCL5, ATP4A, FDX1, TAS2R9, MEAK7, KCNK7, HARBI1, RAB11A, TGM4, INAVA, AGRN, PPP1R1C, SFTPC, CTNNB1, HK2, ZNF736, ENTPD7, GRIPAP1, NFKBID, GLI1, MBD6, PAQR6, AHRR, AIF1,
GSDMC, DLX4, CPNE5, ISYNA1, CLK2, SCUBE1, USH2A, TBX6, FXR2, NAGA, SOX9, THRAP3, GBP6, MEX3A, ARTN, C2orf15, WDFY3, SPRR4, CFAP126, ATP1B4, ICAM5, P4HA1, FLOT2, TMEM143, SIGLEC15,
FGL2, FOXO4, LELP1, PEX14, C11orf68, MORN5, STMN4, MTRF1, DSC1, SHB, SFMBT1, ITIH3, ARFGAP2, HOXB8, ARHGEF4, COCH, HYI, CELF1, CSAD, SEMA3A, MDP1, ZBED3, TMEM89, ATP2A1, MGST3,
LIPK, WNT9B, SOCS6, SPNS2, RASL11A, YJEFN3, DNAJC30, ADAM15, ARF3, DQX1, GYPA, CC2D2B, ADGRF5, ZNF76, PRUNE2, GOLGB1, CDC42SE2, LRRC27, PALM3, DMPK, C1orf122, TRAF4, FAM229A, DNAH5, NUDT22,
SHBG, STX8, PPP1R12B, RNF115, CHGA, SP8, WIPF2, NEK6, SLC4A8, KCNK9, LMTK2, CPLANE2, ARHGAP23, B4GALT3, LEO1, KRT75, SEMG2, NRXN2, OR5T2, PCDHGA6, MIF4GD, DNM3, CRYBA1, IGFL4, HCK,
PCYOX1, CCNB3, P2RX3, CPAMD8, PTDSS1, OR5AP2, RAMP1, NUP37, NT5C3B, LMOD1, CAV2, CARMIL2, HNRNPA3, NFE2, FEM1C, NFATC2IP, NECTIN2, EFCC1, GJA4, C2orf76, BMAL2, ZSWIM5, SIM2, SIPA1, PC,
ZBED11, ZNF730, ARL4D, SUSD1, IL17RD, FOXA2, KBTBD2, CA6, BLM, MUC22, LRP4, LIMD1, DRC11, SBNO2, DLG4, COL4A4, PACSIN3, NSMF, WFDC9, ABHD6, ANKRD34A, APLP1, ADAMTS10, GARIN2, GSG1L,
PIGO, WDR54, OR4F6, EDNRB, COL5A2, ZNF34, BCL9L, PKN1, DERL2, DNAJC5G, DNAH6, RFXANK, MRFAP1L1, H2AC7, UGDH, IFTAP, ZNF573, SPN, ZNF112, GLT8D1, RARB, CFC1B, PEAR1, TOPORS, GALNT17,
SDC4, EEF1AKMT2, FAM107A, NRL, SCML1, CA5B, OSBPL1A, TREML2, PRX, DUSP2, SFI1, OR4D2, RBMXL3, USP35, STX11, ENTREP2, RELT, CDKL5, CREG1, ZNF174, LYRM2, SYT3, MEI4, CD14, GPM6B,
KPNA5, STARD8, HPS3, NMNAT2, STX1B, NPC2, ZYG11B, HOMEZ, C8orf58, DEFB134, MEP1B, OR13J1, ATP2B3, MAST1, SGCG, PIWIL3, FFAR2, PDGFC, DNAJC5B, ANKIB1, OAT, CITED4, ATP5MC1, SMIM2, FBXO16,
LOXL3, SCAI, NHSL1, CDC42SE1, LMBR1L

Set: MKN45
Human gastric adenocarcinoma, established from the poorly differentiated adenocarcinoma of the stomach (medullary type) of a 62-year-old woman. (Experimental Factor Ontology, EFO_0002832)
Link: https://depmap.org/portal/cell_line/ACH-000356
